Gene set: 16210374-Table3
Species: Homo sapiens
Database: Harmonizome dataset GeneSigDB Published Gene Signatures
Study: PMID:16210374
Link: http://genesigdb.org/genesigdb/signaturedetail.jsp?signatureId=16210374-Table3
Set type: PubMedID
Association: gene-PubMedID associations by PubMedID of publication reporting gene signature
Measurement: association by data aggregation

Genes (18):
- ACSL1 (acyl-CoA synthetase long chain family member 1)
- CD44 (CD44 molecule (IN blood group))
- CD99 (CD99 molecule (Xg blood group))
- CSF2 (colony stimulating factor 2)
- FABP3 (fatty acid binding protein 3)
- IGF1 (insulin like growth factor 1)
- IL6ST (interleukin 6 cytokine family signal transducer)
- INSIG1 (insulin induced gene 1)
- LAMC1 (laminin subunit gamma 1)
- LDLR (low density lipoprotein receptor)
- LEPR (leptin receptor)
- LTBP2 (latent transforming growth factor beta binding protein 2)
- NFRKB (nuclear factor related to kappaB binding protein)
- SREBF1 (sterol regulatory element binding transcription factor 1)
- STARD3 (StAR related lipid transfer domain containing 3)
- TNF (tumor necrosis factor)
- TNFRSF1A (TNF receptor superfamily member 1A)
- VEGFA (vascular endothelial growth factor A)
